Organism: Caenorhabditis elegans
Source: WormEnrichr library GO Molecular Function 2018
Set type: genes annotated to a Gene Ontology molecular function

Genes (34):
cyb-1, dnj-7, cit-1.1, rei-2, elpc-4, kdin-1, kin-2, cyh-1, F37A4.2, cic-1, daf-15, icp-1, elpc-3, T12C9.7, nsy-4, W05G11.2, cyb-2.2, atg-13, cye-1, cdc-48.3, tap-1, ccnk-1, cyb-3, cya-2, egg-4,
cya-1, cyb-2.1, cyy-1, cyd-1, inx-19, rei-1, rplp-1, cit-1.2, cyl-1

Set: protein kinase regulator activity (GO:0019887)
